Relations of Saccharomyces cerevisiae RPL29 in curated interaction databases, through Pathway Commons

RPL29 interacts with NAB2 (BioGRID) [PMID 19840948]; NOC4 (BioGRID) [PMID 29361028]; SLF1 (BioGRID) [PMID 22271760]; SRP54 (BioGRID) [PMID 21765803].
RPL29 is in a complex with RPL10 (IntAct) [PMID 14681455]; RPL23A (IntAct) [PMID 14681455]; RPL28 (IntAct) [PMID 14681455]; RPL3 (IntAct) [PMID 14681455]; RPL30 (IntAct) [PMID 14681455]; RPL32 (IntAct) [PMID 14681455]; RPL38 (IntAct) [PMID 14681455]; RPL39 (IntAct) [PMID 14681455]; RPL5 (IntAct) [PMID 14681455].